GO term: multivesicular body-lysosome fusion
Species: Bos taurus
Database: Gene Ontology annotations
Description: The organelle membrane fusion process in which the membrane of a multivesicular body fuses with a lysosome to create a hybrid organelle.
Identifier: GO:0061763
Synonyms: fusion of multivesicular body to lysosome; fusion of MVB to lysosome; MVB-lysosome fusion
Parent terms: is a vesicle fusion; is a lysosomal membrane organization; part of endosome to lysosome transport via multivesicular body sorting pathway
Aspect: biological process
Evidence codes: IEA electronic annotation

Genes annotated directly (2):
- CHMP3 (charged multivesicular body protein 3): involved in, IEA
- RUFY4 (RUN and FYVE domain containing 4): involved in, IEA
